Organism: Gallus gallus
Source: Gene Ontology annotations
Aspect: molecular function
Evidence codes: IBA biological aspect of ancestor; IEA electronic annotation; ISS sequence or structural similarity

Genes annotated directly (4):
- KMT5A (lysine methyltransferase 5A): enables, IEA; IBA
- KMT5B (lysine methyltransferase 5B): enables, IEA; IBA
- SETD4 (SET domain containing 4): enables, IBA; IEA
- SMYD5 (SMYD family member 5): enables, IEA; IBA; ISS

Further genes annotated to more specific terms (2):
- PRDM6 (PR/SET domain 6)
- TP53BP1 (tumor protein p53 binding protein 1)

GO term: histone H4K20 methyltransferase activity
Catalysis of the reaction: S-adenosyl-L-methionine + histone H4 L-lysine (position 20) = S-adenosyl-L-homocysteine + histone H4 N6-methyl-L-lysine (position 20). This reaction is the addition of a methyl group to the lysine residue at position 20 of the histone H4 protein.
Identifier: GO:0042799
Synonyms: histone H4 lysine 20-specific methyltransferase activity; histone H4K20 methylation; histone lysine N-methyltransferase activity (H4-K20 specific); histone methylase activity (H4-K20 specific); histone methyltransferase activity (H4-K20 specific); histone-H4K20 methyltransferase activity
Parent terms: is a protein-lysine N-methyltransferase activity; is a histone H4 methyltransferase activity
Child terms with annotated genes: histone H4K20me methyltransferase activity (2); histone H4K20 trimethyltransferase activity (1); histone H4K20 monomethyltransferase activity (3)
